Pathway: acetone degradation I (to methylglyoxal)
Species: Homo sapiens
Database: Biocyc, Enrichment Map gene sets
Identifier: PWY-5451

Genes (5):
CYP2S1, CYP2U1, CYP2E1, CYP4X1, CYP2A6
